# Interrupted inferior vena cava with azygous continuation

Organism: Homo sapiens
Source: Human Phenotype Ontology gene annotations

Interrupted inferior vena cava with azygous continuation is the result of connection failure between the right subcardinal vein and the right vitelline vein. Consequently, venous blood from the caudal part of the body reaches the heart via the azygous vein and superior vena cava.

Genes with this phenotype in their diseases (7):
- SOX17 (SRY-box transcription factor 17): primary pulmonary hypertension 7 (OMIM:621248, 1/7)
- DNAH9 (dynein axonemal heavy chain 9): ciliary dyskinesia, primary, 40 (OMIM:618300, 1/5)
- CIROZ (ciliated left-right organizer protein containing ZP-N domains): visceral heterotaxy 14 (OMIM:621080, 1/17)
- SMOC1 (SPARC related modular calcium binding 1): microphthalmia with limb anomalies (OMIM:206920)
- MMP21 (matrix metallopeptidase 21): heterotaxy, visceral, 7, autosomal (OMIM:616749)
- KDM3B (lysine demethylase 3B): Diets-Jongmans syndrome (OMIM:618846, 1/16)
- ACVR2B (activin A receptor type 2B): heterotaxy, visceral, 4, autosomal (OMIM:613751, 3/5)

Identifier: HP:0011671
Parent terms: is a Abnormal inferior vena cava morphology
